Organism: Homo sapiens
Source: Institute of Bioinformatics, Enrichment Map gene sets

Genes (14):
- NFKB2 (nuclear factor kappa B subunit 2)
- TRAF5 (TNF receptor associated factor 5)
- JUN (Jun proto-oncogene, AP-1 transcription factor subunit)
- TNFRSF14 (TNF receptor superfamily member 14)
- RELB (RELB proto-oncogene, NF-kB subunit)
- TNFRSF1A (TNF receptor superfamily member 1A)
- NFKBIA (NFKB inhibitor alpha)
- NFKB1 (nuclear factor kappa B subunit 1)
- RELA (RELA proto-oncogene, NF-kB subunit)
- LTA (lymphotoxin alpha)
- TNFRSF1B (TNF receptor superfamily member 1B)
- IKBKG (inhibitor of nuclear factor kappa B kinase regulatory subunit gamma)
- TRAF3 (TNF receptor associated factor 3)
- LTBR (lymphotoxin beta receptor)

Pathway: TNFSF1
